# CREB1 GM12878 HG19

Organism: Homo sapiens
Source: ChEA3, ENCODE ChIP-seq library
Content: genes bound by the factor in one ENCODE ChIP-seq experiment

Putative targets (728):
SGF29, CENPL, ZNF222, PIGB, RANGAP1, UQCRQ, RPLP0, SDF2, CLASP2, SPHK2, ISCU, API5, RPL24, RPL23, LMBRD2, NSMCE1, ATP5F1B, MIR658, NHLRC3, ADNP2, COMMD2, IPPK, PEX10, MED6, ARMCX3,
FTSJ1, PRCC, ATF7IP, MAD2L1BP, IGHMBP2, HDAC8, SLC38A6, MAP3K11, CCNT1, PTPN22, ATRIP, VPS4B, NUDT18, EIF3H, PABIR1, RMDN3, PSKH1, MRPL21, SLC25A3, RPL27, ZNF180, BRAF, POC1A, NAA40, FASTKD3,
LDLR, MYBL2, XRRA1, ZNF226, RNF7, TSHZ1, STRAP, ZNF331, MANBAL, NAT10, PWP1, CCNK, ACBD5, EID3, BABAM2, FBXO34, TAPT1-AS1, IRAG2, ZNF585B, KLC4, CCDC163, PPP1R12B, H3C4, CCDC28A, MTRR,
ZNF25, FOXO3, CASP9, ZNF143, SLC39A9, TEKT1, POP4, NELFA, BCAS2, PJA2, BLOC1S5, XPNPEP3, GPR108, KBTBD6, NAP1L2, RPIA, COX10, HNRNPA3, SLC7A11, POLDIP2, INTS12, BLOC1S5-TXNDC5, DDX19A, ZNF773, SIRT2,
UPRT, PCNP, ALS2, MRPS17, FAM174A, FBXL18, TIMM44, METTL3, ZNF132, BCL2L2, ABHD17A, IER2, MTHFSD, UBALD1, TSPAN31, UBA52, ATF6B, SNIP1, STK11IP, SCLT1, SFPQ, RLF, FDPS, RANBP2, BET1,
MYCBPAP, CHMP1B, NSRP1, MRPL13, BLOC1S3, RNF26, CCT6B, ZNF561, TTC1, AREL1, VMP1, BCL2L13, GTPBP10, ZNF426, PNN, DLGAP1-AS1, SENP2, TXN2, FOSL1, MMACHC, NDUFA10, ZBTB5, CFAP263, DCAF11, RBM23,
CALCRL, XPO4, RPL36A-HNRNPH2, DQX1, TNFAIP1, RNASEK, MRPL55, CCDC15, CD164, CCT4, SPATA7, TTF1, FOXRED1, BCL6, DYNLT3, AP3S1, GAN, ARV1, SNHG8, RPS13, MED18, KIAA1143, SLC19A1, ZFYVE1, MED30,
DPH3, ERI3, DNAJC30, ZBTB21, ERO1B, INPP5K, UBA6-DT, KIF5C, BRCA1, GUF1, SNRPB2, GLIPR1, UBE2T, FBXW2, DCP1A, ZCRB1, CENPE, MFAP1, KIF11, VAMP3, CTU2, RAD52, PSMD5, AFTPH, ARL13B,
MAGOHB, ZNF510, UBE2V1, HLA-DQA1, CDK11B, TRMT10C, CBX8, ARFIP2, FKBPL, NUMB, SLC35E1, TBC1D15, CCL3, TBCCD1, ZNF501, PRPSAP2, RAB2B, ZDBF2, BTN2A2, ZNF805, RNF122, ECD, PSMB6, CDCA5, H3C2,
RAD18, NCBP2, POGZ, IPO11, IFT43, KNL1, MED24, PHF20L1, STX16, ATG4A, NDUFV1, PRPF31, STX12, NUP205, ZMYM2, MIR4645, NRDC, PFDN1, TBC1D23, DHX38, ZNF548, CCDC150, APLP2, ZNF875, RFT1,
PELI1, CSTF3, NFKBIB, CIAO2A, CDC5L, AP3M2, ZBTB43, LARS1, EXOSC9, CENPK, IARS1, TTLL5, RPA2, CDC14B, SHCBP1, OTUD6B, UBR2, SMARCAL1, SRSF11, DDX10, PRMT3, VRK1, RPS26, LIPH, UNC79,
KLHDC4, TMEM156, TPP1, TRMT61A, ZBTB4, ZNF585A, ZNF23, TRAIP, CHMP4B, MRPL2, EMD, VPS37B, NOC4L, OTUD4, LINC00526, COX7C, BTN2A1, MMUT, TP53INP2, SOD1, RDH11, ZNF527, TMF1, RPL36A, DNAJC2,
ZCCHC9, ZNF337, SNU13, SAR1A, VIRMA, GTF2B, UBE4A, FCF1, PEX11G, DCAF1, N4BP2L2, H2AC7, ACAD9, ZNF576, ATG3, ZC3H3, PPHLN1, DLD, HAT1, MIS18BP1, SIRT4, ADPGK, CCDC159, RNF166, TRMT5,
RPS8, GEMIN6, RBM15B, TRMT61B, SF1, LIAS, EFCAB14, XAB2, ANKRD13C-DT, CLEC17A, AURKAIP1, RNU11, ZNF419, DCTN3, HAUS5, ZSCAN23, PAFAH2, ZNF266, MIR4665, RHOH, CAMLG, GPKOW, MPV17L2, BOD1L1, ODF2L,
PAK1, PITHD1, AKIRIN1, RACGAP1, WASHC5, CDC26, DUS2, VTRNA2-1, HAUS2, RABL3, CPSF6, HAX1, MED27, RNF141, PSMD10, COPS7A, SENP5, WHRN, PAN2, VTRNA1-3, CCNA2, HMGCS1, CLPB, RAB5B, DUS4L,
EMG1, LRRC40, SSU72, AGPAT4, CPEB3, ELP1, PABIR3, WDR53, PUM3, TBC1D25, HMGB1, CCNI, HPS4, CENPW, LAMTOR3, NHP2, ZNF778, MAPK6, LAS1L, VTRNA1-1, UBR1, RECQL5, MRPL50, UBR4, SYAP1,
RNMT, SLC25A53, TTBK1, EGR4, MAP3K13, ZNF684, NDUFA5, NDUFA7, USP8, CEP57L1, GBF1, FASTKD4, METTL14, BYSL, H2AC12, ARG2, GPR18, SEC22B, CCP110, CDK11A, RAB11B, SEC24C, DYNC2LI1, ZBTB40, EXOC4,
ZNF410, IL2RG, SIKE1, NSMCE2, COQ5, SKIC8, PIGT, CWC22, GCDH, MRPL49, TAF11, SNX1, IFRD2, ELOC, CWF19L1, STK38L, DHDDS, SPTLC1, COX8A, SRRD, H4C3, PTRH2, TPD52L2, BCL2L2-PABPN1, AQR,
TLR6, JMY, GLIPR1L2, EDF1, RGS1, LCP1, ZNF502, SKP2, ZNF543, UFSP2, GIN1, ZC3H11A, TAF2, TMEM126A, SLC9B1, EXT1, CD86, EXOSC7, TMEM183BP, EVI2A, ATP5MC1, RFX5, ZNF614, YTHDF3, SNX27,
ATRX, PUS3, ATG2B, SLC25A16, GPAM, ZNF772, TBP, ZNF593, EMC4, SEC22A, GTF2A1, ZNF79, PPP1R15B, CDC23, PDHA1, ZNF138, BTN2A3P, ZNF121, DARS2, NARS1, CLN5, ZNF304, PAF1, PSME3, UPF3B,
MIMS1, SOX12, EPN1, MAP3K7, TRIAP1, COX7B, NBR2, ZNF10, NUS1, ZNF552, RPRD1B, SERINC3, GLOD4, OIP5-AS1, ESYT2, ZDHHC3, H2AC25, ZNF571, BRMS1, PHYH, ETV2, BRMS1L, MAGT1, GGCX, CARD8,
MCM10, ELP3, NPHP1, SAP30BP, PEX12, KCNAB2, TAGAP, RNF139, SPAG9, LONRF1, TTI1, HIBADH, DOCK4, HECA, PDCD7, TFIP11, IGFLR1, LYRM7, ARHGDIB, FAAH2, CLEC2D, MED9, PRPF4, PIK3R4, FAM135A,
TMEM203, CLP1, NFS1, UBAC1, RRP1B, NIF3L1, WBP11, PSMB4, MTBP, TWF1, NUP133, ZSWIM7, BPGM, NDUFB6, ZFPL1, SDHC, CDK5RAP2, MECR, GUSB, APTX, IWS1, MRPS27, BTN3A3, ANKRA2, FNDC3B,
METTL4, KLHL12, PIGU, NEU1, FBXW9, ACOX3, AKR1B15, PIK3C3, OS9, SNRK, DNTTIP1, BUB1B, RUNDC3A, FASTKD1, ROMO1, RANBP6, MARS1, CHPF, LRRC57, KAT7, ANK2, SRF, RFC3, SRPRA, RPS2,
CSTF1, GATC, GSTCD, ABHD2, IDH3B, CKAP2L, TYW2, KIF14, ANKRD13C, MRM3, ARPP19, TRUB1, TRMT2A, NDOR1, MRPS21, KIF2C, ANKS1A, APBB3, NUFIP1, MBNL2, NSUN6, ARMCX6, ING4, VTRNA1-2, VMA12,
DHRS1, ALG10B, HSPA13, APBA3, IFT52, LCMT1, TMEM183A, PHB2, MIR4453HG, KPTN, CWC25, TAPT1, BEX5, PFAS, ZNF589, USP2, ODF1, CCDC77, RPL9, DDX51, UBQLN1, ZNF277, YTHDC1, KIF15, SH2D2A,
RBM8A, NUP214, PRKN, FAU, VCPKMT, RABAC1, RPS27, AARS2, ABT1, CLINT1, NUBPL, RPF2, SPRYD4, EIF2B1, RB1, SGTA, TMEM208, WDR4, GPALPP1, TBL3, PSMD3, CD74, TMEM232, RNPS1, SLC2A12,
EHD4, MRPS14, TAF13, SLC25A37, ZNF814, TCEAL8, UBA6, ABCF2, SRP19, PPWD1, RPL13, RPL34, ZNF417, SEC13, SAT1, LTN1, PACRGL, THOC1, CCDC191, MBIP, ZRANB3, ZC3H13, HLA-L, FANCD2, DCTN2,
ZNF749, RBMS2, UBE2I, UQCRB, GEMIN8, UTP14A, UBB, RPS7, C1D, BIN3, SLC25A36, PDIA6, ZNF830, STX16-NPEPL1, RPS6KB2, ATG12, CYCS, FAF1, MRPL47, TIMM10B, TIMMDC1, NDUFB5, ATP5F1D, ZFP37, SNF8,
IFT80, AASDH, MIR3175
